Prothrombin time increased
Homo sapiens, DisGeNET, all sources

UMLS: C0151872
Class: Finding

Score 0.1 to 0.3 (30):
AHCY, F2, F5, F7, F10, GGCX, GPC1, GPR35, HADH, CFH, HLA-DQA1, HLA-DQB1, HMGCL, CFI, LMNA, CD46, MST1, PMM2, PRF1, TCF4, NR1H4, GNE, SLC25A13, ZMPSTE24, ACAD9,
SLC30A10, NGLY1, EFL1, COG8, HELLPAR
